# butobarbital

Organism: Homo sapiens
Source: Probes & Drugs

Targets (10):
- CHRNA4 (cholinergic receptor nicotinic alpha 4 subunit): antagonist
- CHRNA7 (cholinergic receptor nicotinic alpha 7 subunit): antagonist
- GABRA1 (gamma-aminobutyric acid type A receptor subunit alpha1): potentiator
- GABRA2 (gamma-aminobutyric acid type A receptor subunit alpha2): potentiator
- GABRA3 (gamma-aminobutyric acid type A receptor subunit alpha3): potentiator
- GABRA4 (gamma-aminobutyric acid type A receptor subunit alpha4): potentiator
- GABRA5 (gamma-aminobutyric acid type A receptor subunit alpha5): potentiator
- GABRA6 (gamma-aminobutyric acid type A receptor subunit alpha6): potentiator
- GRIA2 (glutamate ionotropic receptor AMPA type subunit 2): antagonist
- GRIK2 (glutamate ionotropic receptor kainate type subunit 2): antagonist
